# atrioventricular valve morphogenesis

Organism: Mus musculus
Source: miEAA, miRPathDB GO Biological process mature

microRNAs (6):
- mmu-miR-125b-2-3p
- mmu-miR-148a-3p
- mmu-miR-148b-3p
- mmu-miR-152-3p
- mmu-miR-1960
- mmu-miR-201-5p
